# saccharopine dehydrogenase (NAD+, L-lysine-forming) activity

Organism: Candida tropicalis MYA-3404
Source: Gene Ontology annotations
Aspect: molecular function
Evidence codes: IEA electronic annotation

Catalysis of the reaction: L-saccharopine + H2O + NAD+ = 2-oxoglutarate + L-lysine + H+ + NADH.

Genes annotated directly (1):
- LYS1 (saccharopine dehydrogenase (NAD+, L-lysine-forming)): enables, IEA

Identifier: GO:0004754
Parent terms: is a saccharopine dehydrogenase activity
